Organism: Homo sapiens
Source: miEAA, GO Annotations indirect mature

microRNAs (3):
hsa-miR-128-3p hsa-miR-561-3p hsa-let-7d-5p

microRNA set: peripheral nervous system neuron axonogenesis (GO:0048936)
